Set: early endosome localization variant WBPhenotype:0002106
Species: Caenorhabditis elegans
Database: WormEnrichr library Phenotypes WormBase 2018
Set type: genes associated with a phenotype

Genes (28):
- dylt-1 (DYnein Light chain (Tctex type))
- ifo-1 (Intermediate Filament Organize)
- dlc-1 (Dynein light chain 1, cytoplasmic)
- dhc-1 (Dynein heavy chain, cytoplasmic)
- M117.3 (14-3-3 domain-containing protein)
- hpo-34 (Protein kinase domain-containing protein;ZM domain-containing protein)
- dyrb-1 (Dynein light chain roadblock)
- dnc-1 (Dynactin subunit 1;Dynein associated protein domain-containing protein)
- nud-1 (Nuclear migration protein nudC)
- nud-2 (Protein nud-2)
- arp-1 (Actin)
- arp-11 (Actin-related protein 10)
- par-6 (Partitioning defective protein 6)
- C32D5.11 (RING-type domain-containing protein)
- cap-1 (F-actin-capping protein subunit alpha)
- dyci-1 (WD_REPEATS_REGION domain-containing protein)
- cap-2 (F-actin-capping protein subunit beta)
- lis-1 (Lissencephaly-1 homolog)
- lpin-1 (LNS2/PITP domain-containing protein)
- ZC262.7 (Kinesin motor domain-containing protein)
- mboa-7 (Membrane-bound acylglycerophosphatidylinositol O-acyltransferase mboa-7)
- rfip-1 (FIP-RBD domain-containing protein)
- par-3 (PDZ domain-containing protein;Partitioning defective protein 3)
- F25H2.4 (MPN domain-containing protein)
- par-5 (14-3-3 domain-containing protein;14-3-3-like protein 1)
- dnc-2 (putative dynactin subunit 2)
- unc-116 (Kinesin heavy chain)
- F49C12.12 (DUF1648 domain-containing protein;Ribonuclease kappa)
